Organism: Danio rerio
Source: Alliance of Genome Resources curated wild-type expression
Aspect: zebrafish anatomy

Genes expressed here (1):
- rprma (reprimo, TP53 dependent G2 arrest mediator candidate a): (Hatching:Long-pec, RNA in situ) PMID:29636669

Structure: habenular commissure
Identifier: ZFA:0000359
Synonyms: commissura habenularum
Parent terms: is a diencephalic white matter
